Organism: Homo sapiens
Source: miEAA, NPInter mature

microRNAs (16):
- hsa-miR-129-1-3p
- hsa-miR-129-2-3p
- hsa-miR-1304-5p
- hsa-miR-143-3p
- hsa-miR-155-3p
- hsa-miR-1827
- hsa-miR-183-3p
- hsa-miR-1910-5p
- hsa-miR-25-3p
- hsa-miR-3139
- hsa-miR-3147
- hsa-miR-384
- hsa-miR-425-3p
- hsa-miR-532-3p
- hsa-miR-603
- hsa-miR-708-3p

microRNA set: PEX5
